Organism: Bos taurus
Source: Gene Ontology annotations
Aspect: biological process
Evidence codes: IEA electronic annotation

Genes annotated directly (1):
- GRXCR1 (glutaredoxin and cysteine rich domain containing 1): involved in, IEA

Further genes annotated to more specific terms (1):
- PLS1 (plastin 1)

GO term: vestibular receptor cell development
The process whose specific outcome is the progression of a vestibular receptor cell over time, from its formation to the mature structure. Cell development does not include the steps involved in committing a cell to a specific fate.
Identifier: GO:0060118
Synonyms: vestibular hair cell development
Parent terms: is a inner ear receptor cell development; part of vestibular receptor cell differentiation
Child terms with annotated genes: vestibular receptor cell morphogenesis (1)
